microRNA set: GO0006917 induction of apoptosis
Species: Rattus norvegicus
Database: miEAA, miRWalk GO mature

microRNAs (14):
- rno-miR-132-3p
- rno-miR-133a-3p
- rno-miR-145-5p
- rno-miR-21-5p
- rno-miR-221-3p
- rno-miR-222-3p
- rno-miR-23b-3p
- rno-miR-290
- rno-miR-30a-5p
- rno-miR-30b-5p
- rno-miR-30c-5p
- rno-miR-30d-5p
- rno-miR-30e-5p
- rno-miR-494-3p
